# NR1H2 And NR1H3 Regulate Gene Expression To Control Bile Acid Homeostasis R-HSA-9623433

Organism: Homo sapiens
Source: Enrichr library Reactome 2022
Set type: genes taking part in a curated pathway
Resource: https://reactome.org/download-data

Genes (9):
- FABP6 (fatty acid binding protein 6)
- NCOA1 (nuclear receptor coactivator 1)
- NCOR1 (nuclear receptor corepressor 1)
- NCOR2 (nuclear receptor corepressor 2)
- NR1H2 (nuclear receptor subfamily 1 group H member 2)
- NR1H3 (nuclear receptor subfamily 1 group H member 3)
- RXRA (retinoid X receptor alpha)
- RXRB (retinoid X receptor beta)
- UGT1A3 (UDP glucuronosyltransferase family 1 member A3)
